Organism: Rattus norvegicus
Source: Gene Ontology annotations
Aspect: cellular component
Evidence codes: IEA electronic annotation; ISO sequence orthology; ISS sequence or structural similarity

Genes annotated directly (5):
- Ripk1 (receptor interacting serine/threonine kinase 1): part of, ISS; IEA; ISO
- Casp8 (caspase 8): part of, ISS; IEA; ISO
- Cflar (CASP8 and FADD-like apoptosis regulator): part of, IEA; ISO
- Fadd (Fas associated via death domain): part of, ISS; IEA; ISO
- Ripk3 (receptor-interacting serine-threonine kinase 3): is active in, ISO

GO term: ripoptosome
A protein complex whose core components are the receptor-interacting serine/threonine-protein kinases RIPK1 and RIPK3 (also called RIP1 and RIP3). Formation of the ripoptosome can induce an extrinsic apoptotic signaling pathway or a necroptotic signaling pathway. The composition of this protein complex may depend on several factors including nature of the signal, cell type and more.
Identifier: GO:0097342
Parent terms: is a catalytic complex; part of cytosol
